intermediate filament polymerization
Drosophila melanogaster, Gene Ontology annotations

Assembly of intermediate filaments by the addition of component monomers to a filament. Polymerization of intermediate filament proteins results from interactions among several distinct binding sites on the constituent proteins. Nuclear lamin head-to-tail polymers arise from one such interaction. Deletion analysis localized the binding sites to the ends of the rod domain that are highly conserved among all intermediate filament proteins. Data indicate that one type of interaction in intermediate filament protein polymerization is the longitudinal binding of dimers via the conserved end segments of the coiled-coil rod domain.

Identifier: GO:0045107
Parent terms: is a intermediate filament polymerization or depolymerization; is a protein polymerization
Aspect: biological process
Evidence codes: IPI physical interaction

Genes annotated directly (1):
- Lam (Lamin): involved in, IPI with Lam PMID:8776884; IPI with Lam PMID:9013881
